Relations of Homo sapiens VIP in MSigDB transcription factor motif sets, through Pathway Commons

VIP has its expression controlled by ATF1; ATF3; E4F1; ETS2; HAND1; LEF1; MEIS1; PAX4; REST; SPI1; STAT3; STAT5A; STAT5B; STAT6.